# error-prone translesion synthesis

Organism: Nakaseomyces glabratus CBS 138
Source: Gene Ontology annotations
Aspect: biological process
Evidence codes: IEA electronic annotation

The conversion of DNA-damage induced single-stranded gaps into large molecular weight DNA after replication by using a specialized DNA polymerase or replication complex to insert a defined nucleotide across the lesion. This process does not remove the replication-blocking lesions and causes an increase in the endogenous mutation level. For example, in E. coli, a low fidelity DNA polymerase, pol V, copies lesions that block replication fork progress. This produces mutations specifically targeted to DNA template damage sites, but it can also produce mutations at undamaged sites.

Genes annotated directly (1):
- CAGL0D01716g: acts upstream of or within, IEA

Identifier: GO:0042276
Synonyms: mutagenic PRR
Parent terms: is a translesion synthesis
